# MutS complex

Organism: Escherichia coli K-12
Source: Gene Ontology annotations
Aspect: cellular component
Evidence codes: IPI physical interaction

A homodimeric mismatch repair complex involved in binding to and correcting insertion/deletion mutations.

Genes annotated directly (1):
- mutS (DNA mismatch repair protein MutS): part of, IPI PMID:21666597

Identifier: GO:1990710
Synonyms: MutS mismatch repair complex
Parent terms: is a mismatch repair complex; is a DNA repair complex
